Compound: WAY-651282
Species: Homo sapiens
Database: Probes & Drugs

Targets (4):
- STFA3: biochemical pActivity 9.0
- PORCN (porcupine O-acyltransferase): cellular pActivity 7.82
- CYP2D6 (cytochrome P450 family 2 subfamily D member 6 (gene/pseudogene)): biochemical pActivity 7.0
- CYP3A4 (cytochrome P450 family 3 subfamily A member 4): biochemical pActivity 7.7
